Right ventricular dilatation
Homo sapiens, Human Phenotype Ontology gene annotations

Enlargement of the chamber of the right ventricle, which can be defined echocardiographically as a right ventricular to left ventricular ratio greater than 1:1.

Identifier: HP:0005133
Synonyms: Dilated heart right ventricle
Parent terms: is a Abnormal right ventricle morphology

Genes with this phenotype in their diseases (22):
- ACTC1 (actin alpha cardiac muscle 1): Atrial septal defect, ostium secundum type (ORPHA:99103, occasional)
- ALG9 (ALG9 alpha-1,2-mannosyltransferase): ALG9-CDG (ORPHA:79328, occasional)
- ALPK3 (alpha kinase 3): cardiomyopathy, familial hypertrophic 27 (OMIM:618052, 2/2)
- CDH2 (cadherin 2): arrhythmogenic right ventricular dysplasia, familial, 14 (OMIM:618920)
- CITED2 (Cbp/p300 interacting transactivator with ED-rich tail 2): Atrial septal defect, ostium secundum type (ORPHA:99103, occasional); Atrial septal defect, sinus venosus type (ORPHA:99105, occasional)
- CTNNA3 (catenin alpha 3): arrhythmogenic right ventricular dysplasia 13 (OMIM:615616, 2/5)
- EFEMP2 (EGF-like fibulin extracellular matrix protein 2): cutis laxa, autosomal recessive, type 1B (OMIM:614437, 1/1)
- EMD (emerin): dilated cardiomyopathy 3C (OMIM:301163, 2/2)
- FNIP1 (folliculin interacting protein 1): immunodeficiency 93 and hypertrophic cardiomyopathy (OMIM:619705, 1/3)
- GATA4 (GATA binding protein 4): Atrial septal defect, ostium secundum type (ORPHA:99103, occasional)
- GATA6 (GATA binding protein 6): Atrial septal defect, ostium secundum type (ORPHA:99103, occasional)
- IPO8 (importin 8): VISS syndrome (OMIM:619472, 1/9)
- KDM2B (lysine demethylase 2B): neurodevelopmental disorder with congenital cardiac defects and variable renal and ocular abnormalities (OMIM:621474, 1/8)
- MYH6 (myosin heavy chain 6): Atrial septal defect, ostium secundum type (ORPHA:99103, occasional)
- NKX2-5 (NK2 homeobox 5): Atrial septal defect, ostium secundum type (ORPHA:99103, occasional)
- NRAP (nebulin related anchoring protein): dilated cardiomopathy 2N (OMIM:621595, 2/2)
- SCN5A (sodium voltage-gated channel alpha subunit 5): familial atrial fibrillation 10 (OMIM:614022, 3/6)
- SOX17 (SRY-box transcription factor 17): primary pulmonary hypertension 7 (OMIM:621248, 1/1)
- TBX20 (T-box transcription factor 20): Atrial septal defect, ostium secundum type (ORPHA:99103, occasional)
- TGFB3 (transforming growth factor beta 3): arrhythmogenic right ventricular dysplasia 1 (OMIM:107970, 2/2)
- TLL1 (tolloid like 1): Atrial septal defect, ostium secundum type (ORPHA:99103, occasional); Atrial septal defect, ostium primum type (ORPHA:99106, frequent)
- TRAPPC11 (trafficking protein particle complex subunit 11): TRAPPC11-related limb-girdle muscular dystrophy R18 (ORPHA:369840); Intellectual disability-hyperkinetic movement-truncal ataxia syndrome (ORPHA:369847, occasional)

Genes in whose patients this phenotype was looked for and not seen (1):
- SGCG (sarcoglycan gamma): autosomal recessive limb-girdle muscular dystrophy type 2C (OMIM:253700, 0/5)
